Asparagine biosynthesis
Homo sapiens, Human Protein Atlas

Genes (2):
- ASNS (asparagine synthetase (glutamine-hydrolyzing))
- ASNSD1 (asparagine synthetase domain containing 1)
